Phenotype: Nephronophthisis
Organism: Homo sapiens
Source: Human Phenotype Ontology gene annotations
Presence of cysts at the corticomedullary junction of the kidney in combination with tubulointerstitial fibrosis.
Identifier: HP:0000090
Synonyms: juvenile nephronophthisis
Parent terms: is a Abnormal renal medulla morphology

Genes with this phenotype in their diseases (36):
- AHI1 (Abelson helper integration site 1): Joubert syndrome 3 (OMIM:608629)
- ANKS6 (ankyrin repeat and sterile alpha motif domain containing 6): nephronophthisis 16 (OMIM:615382)
- CEP120 (centrosomal protein 120): Jeune syndrome (ORPHA:474, occasional)
- CEP164 (centrosomal protein 164): nephronophthisis 15 (OMIM:614845, 6/7); Senior-Loken syndrome (ORPHA:3156, frequent)
- CEP290 (centrosomal protein 290): Joubert syndrome 5 (OMIM:610188); Senior-Loken syndrome (ORPHA:3156, frequent)
- CEP83 (centrosomal protein 83): nephronophthisis 18 (OMIM:615862, 6/6)
- DCDC2 (doublecortin domain containing 2): nephronophthisis 19 (OMIM:616217, 1/2)
- DYNC2H1 (dynein cytoplasmic 2 heavy chain 1): Jeune syndrome (ORPHA:474, occasional)
- DYNC2I1 (dynein 2 intermediate chain 1): Jeune syndrome (ORPHA:474, occasional)
- DYNC2I2 (dynein 2 intermediate chain 2): Jeune syndrome (ORPHA:474, occasional)
- DYNC2LI1 (dynein cytoplasmic 2 light intermediate chain 1): Jeune syndrome (ORPHA:474, occasional)
- FAN1 (FANCD2 and FANCI associated nuclease 1): karyomegalic interstitial nephritis (OMIM:614817, 1/1)
- GLIS2 (GLIS family zinc finger 2): nephronophthisis 7 (OMIM:611498)
- IFT140 (intraflagellar transport 140): Jeune syndrome (ORPHA:474, occasional); short-rib thoracic dysplasia 9 with or without polydactyly (OMIM:266920, 1/1)
- IFT172 (intraflagellar transport 172): Jeune syndrome (ORPHA:474, occasional); short-rib thoracic dysplasia 10 with or without polydactyly (OMIM:615630)
- IFT43 (intraflagellar transport 43): cranioectodermal dysplasia 3 (OMIM:614099, 2/2)
- IFT54 (intraflagellar transport 54): Senior-Loken syndrome 9 (OMIM:616629, 7/8); Senior-Loken syndrome (ORPHA:3156, frequent)
- IFT80 (intraflagellar transport 80): Jeune syndrome (ORPHA:474, occasional)
- INVS (inversin): Senior-Loken syndrome (ORPHA:3156, frequent); nephronophthisis 2 (OMIM:602088)
- IQCB1 (IQ motif containing B1): Senior-Loken syndrome (ORPHA:3156, frequent); Senior-Loken syndrome 5 (OMIM:609254)
- KIAA0753 (KIAA0753): Jeune syndrome (ORPHA:474, occasional)
- MAPKBP1 (mitogen-activated protein kinase binding protein 1): nephronophthisis 20 (OMIM:617271, 8/8)
- NEK8 (NIMA related kinase 8): polycystic kidney disease 8 (OMIM:620903, 2/3); nephronophthisis 9 (OMIM:613824, 3/3)
- NPHP1 (nephrocystin 1): Joubert syndrome with renal defect (OMIM:609583); Senior-Loken syndrome 1 (OMIM:266900); Senior-Loken syndrome (ORPHA:3156, frequent); 1 more
- NPHP3 (nephrocystin 3): Senior-Loken syndrome (ORPHA:3156, frequent); nephronophthisis 3 (OMIM:604387, 16/16)
- NPHP4 (nephrocystin 4): Senior-Loken syndrome 4 (OMIM:606996); nephronophthisis 4 (OMIM:606966); Senior-Loken syndrome (ORPHA:3156, frequent)
- RPGRIP1L (RPGRIP1 like): COACH Syndrome 3 (OMIM:619113, 2/2); Joubert syndrome 7 (OMIM:611560, 6/7)
- SDCCAG8 (SHH signaling and ciliogenesis regulator SDCCAG8): Senior-Loken syndrome 7 (OMIM:613615, 20/20); Senior-Loken syndrome (ORPHA:3156, frequent)
- TMEM138 (transmembrane protein 138): Joubert syndrome 16 (OMIM:614465, 1/11)
- TMEM216 (transmembrane protein 216): Joubert syndrome 2 (OMIM:608091)
- TMEM67 (transmembrane protein 67): nephronophthisis 11 (OMIM:613550, 7/7); Joubert syndrome 6 (OMIM:610688); RHYNS Syndrome (OMIM:602152, 1/1); 2 more
- TRIP11 (thyroid hormone receptor interactor 11): Odontochondrodysplasia 1 (OMIM:184260, 1/10)
- TTC21B (tetratricopeptide repeat domain 21B): Jeune syndrome (ORPHA:474, occasional); nephronophthisis 12 (OMIM:613820)
- WDR19 (WD repeat domain 19): Jeune syndrome (ORPHA:474, occasional); Senior-Loken syndrome 8 (OMIM:616307, 4/4); nephronophthisis 13 (OMIM:614377); 1 more
- XPNPEP3 (X-prolyl aminopeptidase 3): nephronophthisis-like nephropathy 1 (OMIM:613159, 4/4)
- ZNF423 (zinc finger protein 423): nephronophthisis 14 (OMIM:614844)

Genes in whose patients this phenotype was looked for and not seen (2):
- CEP41 (centrosomal protein 41): Joubert syndrome 15 (OMIM:614464, 0/4)
- IFT140 : Cranioectodermal dysplasia 5 (OMIM:621180, 0/1)
